# integrin alphav-beta5 complex

Organism: Homo sapiens
Source: Gene Ontology annotations
Aspect: cellular component
Evidence codes: IDA direct assay; IEA electronic annotation; IPI physical interaction

An integrin complex that comprises one alphav subunit and one beta5 subunit.

Genes annotated directly (2):
- ITGAV (integrin subunit alpha V): part of, IPI PMID:1694173; IDA PMID:25063885; IEA
- ITGB5 (integrin subunit beta 5): part of, IPI PMID:1694173; IDA PMID:25063885; IEA

Identifier: GO:0034684
Synonyms: alphav-beta5 integrin complex
Parent terms: is a integrin complex
